# CERITINIB

Organism: Homo sapiens
Source: Harmonizome dataset DGIdb Drug Targets 2026
Set type: drug
Association: protein-drug associations by data aggregation and curation
Measurement: association by data aggregation

A member of the class of aminopyrimidines that is 2,6-diamino-5-chloropyrimidine in which the amino groups at positions 2 and 6 are respectively carrying 2-methoxy-4-(piperidin-4-yl)-5-methylphenyl and 2-(isopropylsulfonylamino)phenyl substituents. Used for the treatment of ALK-positive metastatic non-small cell lung cancer. (Chemical Entities of Biological Interest Ontology, CHEBI_78432)

Genes (13):
- EML4 (EMAP like 4)
- ALK (ALK receptor tyrosine kinase)
- TSSK1B (testis specific serine kinase 1B)
- ROS1 (ROS proto-oncogene 1, receptor tyrosine kinase)
- NPM1 (nucleophosmin 1)
- INSR (insulin receptor)
- IGF1R (insulin like growth factor 1 receptor)
- MAP2K1 (mitogen-activated protein kinase kinase 1)
- NRAS (NRAS proto-oncogene, GTPase)
- ABCB1 (ATP binding cassette subfamily B member 1)
- TP53 (tumor protein p53)
- FLT3 (fms related receptor tyrosine kinase 3)
- CYP3A4 (cytochrome P450 family 3 subfamily A member 4)

Link: https://dgidb.org/results?searchType=drug&searchTerms=CERITINIB
